# phosphorus metabolic process

Organism: Dictyostelium discoideum
Source: Gene Ontology annotations
Aspect: biological process
Further genes annotated only to more specific terms: 340
Evidence codes: IEA electronic annotation

The chemical reactions and pathways involving the nonmetallic element phosphorus or compounds that contain phosphorus.

Genes annotated directly (1):
- DDB_G0281427 (hypothetical protein): involved in, IEA

Identifier: GO:0006793
Synonyms: phosphorus metabolism
Parent terms: is a metabolic process
Child terms with annotated genes: polyphosphate metabolic process (4); nucleoside triphosphate metabolic process (40); deoxyribonucleoside diphosphate biosynthetic process (1); organophosphate metabolic process (336)
